microRNA set: mRNA stabilization
Species: Mus musculus
Database: miEAA, miRPathDB GO Biological process mature

microRNAs (5):
mmu-miR-1946b, mmu-miR-3080-3p, mmu-miR-3092-3p, mmu-miR-511-5p, mmu-miR-532-5p
